GO term: phosphodiesterase I activity
Species: Nakaseomyces glabratus CBS 138
Database: Gene Ontology annotations
Description: Catalysis of the sequential hydrolytic removal of 5'-nucleotides from the 3'-hydroxy termini of 3'-hydroxy-terminated oligonucleotides.
Identifier: GO:0004528
Parent terms: is a exonuclease activity; is a phosphoric diester hydrolase activity
Aspect: molecular function
Evidence codes: IEA electronic annotation

Genes annotated directly (1):
- CAGL0J04356g: enables, IEA
